Organism: Drosophila melanogaster
Source: Alliance of Genome Resources curated wild-type expression

Genes expressed here (3):
- AdamTS-A (ADAM metallopeptidase with thrombospondin type 1 motif A): (third instar larval stage, in situ reporter) PMID:28760813; (adult stage, RNA in situ) PMID:28760813
- ITP (Ion transport peptide): (adult stage, in situ reporter) PMID:30799021
- sd (scalloped): (embryonic stage, in situ reporter) PMID:1547938; (embryonic stage, RNA in situ) PMID:1547938

Further genes annotated to more specific terms (30):
sws, gem, daw, CG10444, mir-8, Nrx-IV, Oda, for, apt, hry, Ilp2, PyK, Tret1-1, Bsg, Ald1, tou, ImpL2, Dg, stai, dlp, Ntan1, Vmat, trx, Inx2, Vha55,
Oatp58Dc, how, MFS14, svp, lama

Structure: perineurial glial cell
Glial cell that forms part of the perineurial sheath forming the outer layer of the nervous system. These cells divide extensively to increase in number as the nervous system expands during development (Kremer et al., 2017).
Identifier: FBbt:00005153
Synonyms: outer perineural sheath cell; perineurial sheath cell; perineurial sheath glial cell; PNG
Parent terms: is a surface glial cell; part of perineurial glial sheath
Child terms with annotated genes: CNS perineurial glial cell (26); adult perineurial glial cell (16); embryonic/larval perineurial glial cell (16); PNS perineurial glial cell (4)
